# positive regulation of synaptic transmission, GABAergic

Organism: Mus musculus
Source: Gene Ontology annotations
Aspect: biological process
Evidence codes: IBA biological aspect of ancestor; IDA direct assay; IEA electronic annotation; IGI genetic interaction; IMP mutant phenotype; ISO sequence orthology; ISS sequence or structural similarity; NAS non-traceable author statement

Any process that activates, maintains or increases the frequency, rate or extent of GABAergic synaptic transmission, the process of communication from a neuron to another neuron across a synapse using the neurotransmitter gamma-aminobutyric acid (GABA).

Genes annotated directly (16):
- Nlgn2 (neuroligin 2): involved in, IMP PMID:15620359
- Nrxn1 (neurexin I): involved in, NAS PMID:16846852
- Crhr1 (corticotropin releasing hormone receptor 1): involved in, IMP PMID:15001778
- Ca7 (carbonic anhydrase 7): acts upstream of or within, IGI with Ca2 (occurs in pyramidal neuron) PMID:23881097
- Tacr1 (tachykinin receptor 1): involved in, ISO; IEA
- Hap1 (huntingtin-associated protein 1): involved in, ISS; ISO
- Nps (neuropeptide S): acts upstream of or within, IDA PMID:21437203 | involved in, IBA
- Zdhhc12 (zinc finger, DHHC domain containing 12): involved in, IMP PMID:25025157
- Zdhhc3 (zinc finger, DHHC domain containing 3): involved in, IMP PMID:17151279
- Prkce (protein kinase C, epsilon): acts upstream of or within, IMP (positively regulates synaptic transmission, GABAergic) PMID:17875639
- Nalcn (sodium leak channel, non-selective): involved in, IBA
- Grik1 (glutamate receptor, ionotropic, kainate 1): acts upstream of or within, IMP (positively regulates synaptic transmission, GABAergic) PMID:17245443 | involved in, ISO
- Ca2 (carbonic anhydrase 2): acts upstream of or within, IGI with Ca7 (occurs in pyramidal neuron) PMID:23881097
- Nlgn1 (neuroligin 1): involved in, ISS; ISO
- Kif5b (kinesin family member 5B): involved in, IDA PMID:20152113
- Adora2a (adenosine A2a receptor): acts upstream of or within, IDA PMID:10934242; IGI with Drd2 PMID:10934242

Genes annotated directly: involved in, ISO (5):
- Erbb4 (erb-b2 receptor tyrosine kinase 4)
- Oxtr (oxytocin receptor)
- Cckbr (cholecystokinin B receptor)
- Adra1a (adrenergic receptor, alpha 1a)
- Tac1 (tachykinin 1)

Complexes and other annotated entities (1):
- NLGN1(-SSA-SSB) - NRXN1-beta(-SS4) complex: involved in, NAS PMID:16846852

Identifier: GO:0032230
Synonyms: up regulation of synaptic transmission, GABAergic; up-regulation of synaptic transmission, GABAergic; upregulation of synaptic transmission, GABAergic
Parent terms: is a regulation of synaptic transmission, GABAergic; is a positive regulation of synaptic transmission
Regulates: positively regulates synaptic transmission, GABAergic
